Organism: Homo sapiens
Source: DSigDB
Evidence: Therapeutic Target Database

Inhibitor (4):
- ADORA3 (adenosine A3 receptor)
- CACNA1C (calcium voltage-gated channel subunit alpha1 C)
- CACNA1D (calcium voltage-gated channel subunit alpha1 D)
- ADRA1A (adrenoceptor alpha 1A)

Compound: (+)-NIGULDIPINE
